# TG(18:1(11Z)/16:1(9Z)/18:2(9Z,12Z))[iso6]

Organism: Homo sapiens
Source: Harmonizome dataset HMDB Metabolites of Enzymes
Set type: metabolite
Association: protein-metabolite associations by manual literature curation
Measurement: association by literature curation

Genes (26):
- PNPLA3 (patatin like domain 3, 1-acylglycerol-3-phosphate O-acyltransferase)
- LIPE (lipase E, hormone sensitive type)
- MOGAT2 (monoacylglycerol O-acyltransferase 2)
- MOGAT3 (monoacylglycerol O-acyltransferase 3)
- LIPF (lipase F, gastric type)
- PLIN4 (perilipin 4)
- PNLIPRP1 (pancreatic lipase related protein 1)
- CEL (carboxyl ester lipase)
- LPL (lipoprotein lipase)
- PNLIPRP2 (pancreatic lipase related protein 2 (gene/pseudogene))
- PNLIPRP3 (pancreatic lipase related protein 3)
- GPAT3 (glycerol-3-phosphate acyltransferase 3)
- APOC2 (apolipoprotein C2)
- DGAT2 (diacylglycerol O-acyltransferase 2)
- P4HB (prolyl 4-hydroxylase subunit beta)
- MTTP (microsomal triglyceride transfer protein)
- PNPLA4 (patatin like domain 4, phospholipase and triacylglycerol lipase)
- CES1 (carboxylesterase 1)
- LIPC (lipase C, hepatic type)
- PLB1 (phospholipase B1)
- MOGAT1 (monoacylglycerol O-acyltransferase 1)
- PNLIP (pancreatic lipase)
- DGAT1 (diacylglycerol O-acyltransferase 1)
- LIPG (lipase G, endothelial type)
- PNPLA2 (patatin like domain 2, triacylglycerol lipase)
- MGLL (monoglyceride lipase)

Link: http://www.hmdb.ca/metabolites/HMDB10444
